interleukin-6 production
Homo sapiens, miEAA, miRPathDB GO Biological process mature

microRNAs (6):
- hsa-miR-106a-5p
- hsa-miR-146a-5p
- hsa-miR-146b-5p
- hsa-miR-21-5p
- hsa-miR-451a
- hsa-miR-630
